# P6.ppal

Organism: Caenorhabditis elegans
Source: Alliance of Genome Resources curated wild-type expression

Left daughter cell of P6.ppa, fuses into hermaphrodite vulF syncytium.

Genes expressed here (4):
- egl-17 (uncharacterized protein): (Nematoda Life Stage, in situ reporter) PMID:12710960
- lag-2 (Protein lag-2): (Nematoda Life Stage, in situ reporter) PMID:21596897
- nhr-57 (Nuclear hormone receptor family member nhr-57): (Nematoda Life Stage, in situ reporter) PMID:31126994
- zmp-1 (Matrix metalloproteinase-A): (Nematoda Life Stage, in situ reporter) PMID:11060231

Identifier: WBbt:0004452
Parent terms: is a vulval syncytia precursor
